nuclear matrix anchoring at nuclear membrane (GO:0090292)
Rattus norvegicus, miEAA, GO Annotations indirect mature

microRNAs (1):
- rno-miR-290
